Necator americanus: curated Gene Ontology annotations
Source: UniProt-GOA
Evidence codes: EXP inferred from experiment

extracellular region (cellular component, GO:0005576)
- apr-2 (Aspartic protease 2): located in, EXP PMID:12552433
